Organism: Rattus norvegicus
Source: Gene Ontology annotations
Aspect: cellular component
Evidence codes: IBA biological aspect of ancestor; IEA electronic annotation; ISO sequence orthology; ISS sequence or structural similarity

Genes annotated directly (10):
- Actr6 (actin related protein 6): part of, ISO
- Anp32e (acidic nuclear phosphoprotein 32 family member E): part of, ISS; ISO
- Brd8 (bromodomain containing 8): part of, IEA; ISO
- Ep400 (E1A binding protein p400): part of, IBA; IEA; ISO
- Ing3 (inhibitor of growth family, member 3): part of, ISS; ISO
- Kat5 (lysine acetyltransferase 5): part of, ISS; ISO
- Ruvbl1 (RuvB-like AAA ATPase 1): part of, ISS; IBA; ISO
- Ruvbl2 (RuvB-like AAA ATPase 2): part of, IEA; ISO
- Srcap (Snf2-related CREBBP activator protein): part of, IBA; IEA; ISO
- Trrap (transformation/transcription domain-associated protein): part of, ISO

Genes annotated directly: part of, IBA (4):
Znhit1, Cfdp1, Vps72, Dmap1

GO term: Swr1 complex
A multisubunit protein complex that is involved in chromatin remodeling. It is required for the incorporation of the histone variant H2AZ into chromatin. In S. cerevisiae, the complex contains Swr1p, a Swi2/Snf2-related ATPase, and 12 additional subunits.
Identifier: GO:0000812
Synonyms: SWR-C
Parent terms: is a histone deacetylase complex; is a INO80-type complex; part of nuclear chromosome
